Organism: Gallus gallus
Source: miEAA, GO Annotations indirect mature

microRNAs (1):
- gga-miR-146b-3p

microRNA set: growth hormone receptor activity (GO:0004903)
